# regulation of lipid transport

Organism: Canis lupus familiaris
Source: Gene Ontology annotations
Aspect: biological process
Evidence codes: IEA electronic annotation

Any process that modulates the frequency, rate or extent of the directed movement of lipids into, out of or within a cell, or between cells, by means of some agent such as a transporter or pore.

Genes annotated directly (2):
- SAR1B (secretion associated Ras related GTPase 1B): involved in, IEA
- SURF4 (surfeit 4): involved in, IEA

Further genes annotated to more specific terms (59):
POMC IRS2 CRHR1 LOC100687983 EEPD1 FASLG PRELID1 CRY2 KCNK9 LDLRAP1 MIF AVPR1B CAV1 CRH ABCA1 ZDHHC8 APOA2 ABCA5 ARV1 ACSL5 A0A8I3S7N3 OSBPL6 LOC106559928 THBS1 MPO
GHRL CYP19A1 TTC39D APOA1 EPRS1 NAXE PLA2G10 PON1 LPCAT3 ITGAV APOC1 PLA2R1 ABCA8 EGF SYK APOE ABCG4 APOC2 TTC39B GDF9 ABCB4 ABCA12 GPS2 SCP2 ANXA2
NR1H2 TNFRSF11A ANGPTL3 LIPG APOA4 CRY1 ANGPTL4 NUS1 NKX3-1

Identifier: GO:0032368
Parent terms: is a regulation of transport; is a regulation of lipid localization
Regulates: regulates lipid transport
Child terms with annotated genes: negative regulation of lipid transport (11); positive regulation of lipid transport (35); regulation of sterol transport (32); regulation of intracellular lipid transport (7); regulation of acylglycerol transport (3); regulation of lipid transport across blood-brain barrier (1); regulation of fatty acid transport (10); regulation of steroid hormone secretion (11); regulation of phospholipid transport (5)
